Organism: Rattus norvegicus
Source: Rat Genome Database Pathway Ontology annotations
Evidence codes: ISO sequence orthology

Genes annotated directly: ISO from SMPDB (22):
Pmvk, Ebp, Acat2, Mvk, Msmo1, Fdps, Cyp51, Sqle, Fdft1, Nsdhl, Soat1, Hsd17b7, Hmgcs1, Lss, Hmgcr, Lipa, Tm7sf2, Sc5d, Dhcr24, Mvd, Ggps1, Idi1

Pathway: risedronate pharmacodynamics pathway
The pathway of risedronate-target interaction and of the biochemical or physiological responses to drug. Risedronate is a nitrogenous bisphosphonate drug used to treat bone diseases. Genetic variations can cause differences in the response of the organism to the drug.
Identifier: PW:0001838
Parent terms: is a nitrogenous bisphosphonate pharmacodynamics pathway; is a risedronate drug pathway
